Methylnitronitrosoguanidine
Homo sapiens, Harmonizome dataset CTD Gene-Chemical Interactions

Link: http://ctdbase.org/detail.go?type=chem&acc=D008769
Set type: chemical
Association: gene-chemical associations by manual literature curation
Measurement: association by literature curation

Genes (46):
MMP9, BCL2, BCL2L11, APAF1, ICAM1, CCND1, CASP9, NFKBIA, PCNA, MGMT, MDM2, MMP2, CASP3, BTG2, PARG, CASP8, ESR2, BAK1, ALB, MAPK14, EGFR, RECK, BAX, CD59, AIFM1,
MAPK8, NFKB1, HRAS, PTEN, FASLG, TP53, EGF, RELA, BCL2L1, CYCS, TIMP2, ATM, CDK4, MYC, CDKN1B, PARP1, CDKN1A, DUT, MLH1, MPG, IKBKB
